Organism: Saccharomyces cerevisiae S288C
Source: Gene Ontology annotations
Aspect: molecular function
Evidence codes: IMP mutant phenotype

Genes annotated directly (1):
- HNM1 (Hnm1p): enables, IMP PMID:3514579

GO term: ethanolamine transmembrane transporter activity
Enables the transfer of ethanolamine from one side of a membrane to the other. Ethanolamine (2-aminoethanol, monoethanolamine) is an amino alcohol that occurs widely in living organisms as a constituent of certain types of phospholipids, such as phosphatidylethanolamine.
Identifier: GO:0034228
Synonyms: 2-aminoethanol transmembrane transporter activity; ethanolamine permease activity; monoethanolamine transmembrane transporter activity
Parent terms: is a amine transmembrane transporter activity; is a alcohol transmembrane transporter activity
